Organism: Mus musculus
Source: Enrichr library MGI Mammalian Phenotype 2017
Set type: genes associated with a phenotype

Genes (13):
- Vip (vasoactive intestinal polypeptide)
- Per1 (period circadian clock 1)
- Creb1 (cAMP responsive element binding protein 1)
- Mc4r (melanocortin 4 receptor)
- Ncam1 (neural cell adhesion molecule 1)
- Opn4 (opsin 4 (melanopsin))
- Adcyap1 (adenylate cyclase activating polypeptide 1)
- Rax (retina and anterior neural fold homeobox)
- Zfhx3 (zinc finger homeobox 3)
- Prokr2 (prokineticin receptor 2)
- Phlpp1 (PH domain and leucine rich repeat protein phosphatase 1)
- Pou4f2 (POU domain, class 4, transcription factor 2)
- Clock (clock circadian regulator)

Set: MP:0002561 abnormal circadian phase
